Disease: Proteus syndrome
Species: Mus musculus
Database: Alliance of Genome Resources disease annotations
Description: A syndrome characterized by highly variable, progressive features including asymmetric and disproportionate overgrowth of body parts, connective tissue nevi, epidermal nevi, dysregulated adipose tissue, vascular malformations, dysmorphic facies with seizures or intellectual disability, and tumors that has material basis in mosaicism for a somatic activating mutation in the AKT1 gene on chromosome 14q32.3. There is significant risk of deep vein thrombosis.
Identifier: DOID:13482
Synonyms: Elephant Man Disease; partial gigantism of hands and feet, nevi, hemihypertrophy, and macrocephaly; Proteus like syndrome
Parent terms: is a bone development disease; is a syndrome; is a Congenital Limb Deformities; is a Multiple Abnormalities
Evidence codes: IEA electronic annotation; TAS traceable author statement

Associated genes (1):
- Akt1 (Akt serine/threonine kinase 1): implicated, TAS (Akt1<tm1.1Mjl>) PMID:31194862; TAS (Akt1<tm1Mjl>) PMID:31194862 | implicated via orthology, IEA based on AKT1 (Hsa)
